Organism: Mus musculus
Source: miEAA, miRWalk GO mature

microRNAs (8):
mmu-miR-181a-5p, mmu-miR-297a-5p, mmu-miR-758-3p, mmu-miR-324-3p, mmu-miR-19b-3p, mmu-miR-124-3p, mmu-miR-17-5p, mmu-miR-149-5p

microRNA set: GO0006644 phospholipid metabolic process
